gametes
Homo sapiens, Harmonizome dataset GeneRIF Biological Term Annotations

Set type: biological term
Association: gene-biological term associations from literature-supported statements describing functions of genes
Measurement: association by literature curation

Genes (8):
- BOLL (boule RNA binding protein)
- CDH1 (cadherin 1)
- DAZ1 (deleted in azoospermia 1)
- DAZL (deleted in azoospermia like)
- HSPA5 (heat shock protein family A (Hsp70) member 5)
- PAEP (progestagen associated endometrial protein)
- SNRPN (small nuclear ribonucleoprotein polypeptide N)
- TEX101 (testis expressed 101)
